Disease: hypomyelinating leukodystrophy 2
Species: Mus musculus
Database: Rat Genome Database disease ontology annotations
Description: A hypomyelinating leukodystrophy characterized by autosomal recessive inheritance of nystagmus, impaired motor development, ataxia, choreoathetotic movements, dysarthria, and progressive spasticity that has material basis in homozygous or compound heterozygous mutation in the GJC2 gene on chromosome 1q42.
Identifier: DOID:0060787
Synonyms: HLD2; Pelizaeus-Merzbacher-Like disease, 1; Pelizaeus-Merzbacher-like disease due to GJC2 mutation; PMLD1
Parent terms: is a autosomal recessive disease; is a hypomyelinating leukodystrophy
Evidence codes: IAGP association of genotype and phenotype; IMP mutant phenotype; ISO sequence orthology

Genes annotated directly (2):
- Gcdh (glutaryl-Coenzyme A dehydrogenase): ISO from ClinVar PMID:10699052
- Gjc2 (gap junction protein, gamma 2): IAGP from MouseDO; IMP PMID:21750683; ISO from OMIM; 6 more
